Organism: Mus musculus
Source: Gene Ontology annotations
Aspect: biological process
Evidence codes: IBA biological aspect of ancestor; IEA electronic annotation; ISO sequence orthology; ISS sequence or structural similarity

Genes annotated directly (13):
- Copz1 (coatomer protein complex, subunit zeta 1): involved in, ISS; IBA; ISO
- Cog2 (component of oligomeric golgi complex 2): involved in, IBA; IEA; ISO
- Cog6 (component of oligomeric golgi complex 6): involved in, IEA
- Copb1 (coatomer protein complex, subunit beta 1): involved in, IBA; ISO; IEA
- Copg2 (coatomer protein complex, subunit gamma 2): involved in, IEA; ISO
- Trappc10 (trafficking protein particle complex 10): involved in, ISS; IBA; IEA; ISO
- Rab33b (RAB33B, member RAS oncogene family): involved in, IEA; ISO
- Gabarapl2 (GABA type A receptor associated protein like 2): acts upstream of or within, ISO PMID:10747018
- Cog5 (component of oligomeric golgi complex 5): involved in, IEA; IBA
- Cog1 (component of oligomeric golgi complex 1): involved in, IEA
- Gosr2 (golgi SNAP receptor complex member 2): involved in, ISS; IBA; IEA; ISO
- Copb2 (COPI coat complex subunit beta 2): involved in, IEA; ISO
- Cog3 (component of oligomeric golgi complex 3): involved in, ISS; ISO

Genes annotated directly: involved in, IBA (10):
Copz2, Nsf, Rab6a, Rab6b, Trappc3, Trappc3l, Trappc9, Vti1a, Vti1b, Ykt6

Further genes annotated to more specific terms (8):
- Cog4 (component of oligomeric golgi complex 4)
- Cog7 (component of oligomeric golgi complex 7)
- Cog8 (component of oligomeric golgi complex 8)
- Cux1 (cut-like homeobox 1)
- Dop1a (DOP1 leucine zipper like protein A)
- Dop1b (DOP1 leucine zipper like protein B)
- Golga5 (golgin A5)
- Gosr1 (golgi SNAP receptor complex member 1)

GO term: intra-Golgi vesicle-mediated transport
The directed movement of substances within the Golgi, mediated by small transport vesicles. These either fuse with the cis-Golgi or with each other to form the membrane stacks known as the cis-Golgi reticulum (network).
Identifier: GO:0006891
Synonyms: intra-Golgi transport
Parent terms: is a Golgi vesicle transport
Child terms with annotated genes: retrograde transport, vesicle recycling within Golgi (12); inter-Golgi cisterna vesicle-mediated transport (2)
